# autoimmune lymphoproliferative syndrome type 4

Organism: Rattus norvegicus
Source: Alliance of Genome Resources disease annotations
Evidence codes: IEA electronic annotation

An autoimmune lymphoproliferative syndrome that has material basis in somatic mutation in the NRAS gene or the KRAS gene on chromosome 12p12.

Associated genes (1):
- Nras (NRAS proto-oncogene, GTPase): implicated via orthology, IEA based on NRAS (Hsa)

Identifier: DOID:0110117
Synonyms: ALPS4; ALPS type 4; ALPS type IV; autoimmune lymphoproliferative syndrome type IV; RALD; RAS-associated autoimmune leukoproliferative disease
Parent terms: is a autosomal dominant disease; is a autoimmune lymphoproliferative syndrome
